# Carcinoma, Non-Small-Cell Lung

Organism: Homo sapiens
Source: Harmonizome dataset HuGE Navigator Gene-Phenotype Associations
Set type: phenotype
Association: gene-phenotype associations by automated GWAS curation
Measurement: genetic association by text-mining

Genes (627):
ABCB1, ABCC2, ABCC4, ABCG2, ABL1, ABO, ACE, ACVR1B, ACVR1C, ACVR2A, ACVR2B, ADIPOQ, AGER, AGT, AKT1, AKT2, ALDH1L1, ALDH2, ALK, AMHR2, ANKRD62P1-PARP4P3, ANKS1A, APC, APCDD1, APEH,
APEX1, AQP2, AQP9, ATM, ATR, ATXN7L2, AURKA, BAG1, BAG6, BAX, BCL2, BCL2L11, BHMT, BIRC5, BLM, BMP1, BMP2, BMP4, BMP8A, BRAF, BRCA1, BRCA2, BRIP1, C8orf34, CASP10,
CASP3, CASP7, CASP8, CASP9, CBS, CCL2, CCL20, CCL22, CCL5, CCL8, CCNA1, CCNA2, CCNB1, CCNB2, CCND1, CCND2, CCND3, CCNE1, CCNH, CCT5, CD28, CD38, CD70, CD74, CDA,
CDC123, CDC25A, CDC25B, CDH1, CDH8, CDK1, CDK2, CDK4, CDK6, CDK7, CDKN1A, CDKN1B, CDKN2A, CDKN2B, CDKN2C, CDKN2D, CDKN3, CEACAM22P, CHEK1, CHEK2, CHRNA3, CHRNA5, CHRNA9, CHRNB4, CLOCK,
CLPTM1L, CMBL, CMKLR1, CMPK1, COL18A1, COMT, CR1, CRP, CSF2, CTLA4, CXCL1, CXCL12, CXCL6, CXCL8, CXCL9, CXCR1, CXCR2, CXCR4, CYP11A1, CYP17A1, CYP19A1, CYP1A1, CYP1A2, CYP1B1, CYP2A6,
CYP2C19, CYP2C8, CYP2D6, CYP2E1, CYP3A4, CYP3A5, CYP3A51P, DAB1, DCK, DDB2, DDR2, DHFR, DLST, DPYD, DRD2, DRD4, DROSHA, DSCAM, DYNC2H1, EEF1A2, EGF, EGFR, EGLN2, EIF3A, EIF3H,
EIF4E2, ELANE, EML4, ENO1, EPCAM, EPHA1, EPHA2, EPHA3, EPHA4, EPHA5, EPHA6, EPHA7, EPHA8, EPHB1, EPHB2, EPHB3, EPHB4, EPHB6, EPHX1, ERBB2, ERBB3, ERBB4, ERCC1, ERCC2, ERCC3,
ERCC4, ERCC5, ERCC6, ESR1, ESR2, ETS2, EXO1, EXOC2, EYA2, FAM3C, FANCG, FAS, FASLG, FCGR3A, FEN1, FGF4, FGFR1, FGFR2, FGFR4, FHIT, FLT4, FOXP3, FPGS, FZD4, GART,
GATA3-AS1, GCLC, GDF1, GGH, GIPC1, GNAS, GPX1, GPX5, GPX7, GSTA1, GSTA2, GSTA4, GSTM1, GSTM3, GSTM5, GSTP1, GSTT1, GSTT2, GSTZ1, GTF2H1, HAVCR2, HIF1A, HLA-A, HLA-B, HLA-C,
HLA-DOB, HLA-DQB1, HLA-DRB1, HP, HRAS, HSD17B1, HSD3B1, HSP90AA1, HSP90AB1, HSP90B1, HSPA5, HSPA8, HSPB1, HYAL2, HYKK, ICAM1, ICOS, IFNA1, IFNAR1, IFNAR2, IFNB1, IFNG, IFNGR2, IGF1, IGF1R,
IGF2R, IGFBP3, IL10, IL10RA, IL10RB, IL11, IL12A, IL12B, IL12RB1, IL12RB2, IL13, IL15, IL15RA, IL16, IL17A, IL17RA, IL18, IL1A, IL1B, IL1R1, IL1RN, IL2, IL22, IL23R, IL2RB,
IL4, IL4R, IL5, IL5RA, IL6, IL6R, IL7R, INHA, INHBC, INPP4B, INSR, IREB2, IRF4, IRS1, ITIH2, JAK2, KCNN3, KDR, KEAP1, KIR2DL2, KIR2DS2, KLF6, KLRK1, KMO, KMT5A,
KRAS, KRT81, LAMA5, LAPTM4B, LCP1, LEMD3, LEP, LEPR, LGALS3, LIG1, LIG3, LIG4, LIN28A, LIN28B, LOX, LRP6, LTA, MAP2K1, MAP3K1, MBD1, MBD4, MBIP, MBL2, MDM2, MET,
MFSD2A, MGMT, MIF, MINDY3, MIR1-2, MIR100, MIR101-1, MIR101-2, MIR106B, MIR107, MIR10B, MIR122, MIR124-1, MIR125B1, MIR126, MIR127, MIR128-1, MIR133A2, MIR139, MIR145, MIR146A, MIR149, MIR153-2, MIR154, MIR155,
MIR184, MIR185, MIR192, MIR193B, MIR196A1, MIR196A2, MIR197, MIR202, MIR204, MIR205, MIR21, MIR211, MIR218-2, MIR219A1, MIR22, MIR23B, MIR24-1, MIR26A1, MIR26B, MIR27A, MIR27B, MIR299, MIR29A, MIR29C, MIR302D,
MIR30A, MIR30B, MIR30C1, MIR30C2, MIR31, MIR32, MIR323A, MIR326, MIR329-1, MIR330, MIR331, MIR339, MIR346, MIR34A, MIR34B, MIR367, MIR372, MIR378A, MIR381, MIR423, MIR492, MIR499A, MIR7-1, MIR93, MIR99B,
MIRLET7A2, MIRLET7D, MLH1, MLH3, MMP1, MMP12, MMP13, MMP2, MMP3, MMP7, MMP9, MMS19, MOK, MPG, MPO, MRE11, MSH2, MSH3, MSH4, MSH5, MSH6, MTHFD1, MTHFR, MTOR, MTR,
MTRR, MUTYH, MVP, MYC, MYCL, NALCN, NAPG, NAT1, NAT2, NBN, NCOA2, NELL1, NF2, NFE2L2, NFKB1, NFKBIA, NKX2-1, NME1, NME2, NOCT, NODAL, NOS2, NOS3, NQO1, NR1I2,
NR4A1, NRAS, NRG1, NT5C2, NUDT5, OGG1, OPN3, PARP1, PCDH7, PCNA, PDCD6, PDCD6IP, PDGFRA, PDGFRB, PDZRN3, PER3, PIEZO2, PIK3AP1, PIK3CA, PIK3CD, PIK3R1, PIP4K2A, PLAU, PLAUR, PLCB1,
PLCH1, PLPP3, PMS1, PMS2, POLB, POLE, POLI, POLR1G, POLR2A, POLR2B, POLR2C, POLR2H, PON1, PPARA, PPARD, PPARG, PPP1R13L, PRC1, PRDX4, PRKCE, PRKDC, PSMA4, PTEN, PTGS2, PWAR1,
PXN, RAB3D, RAD17, RAD18, RAD21, RAD23B, RAD51, RAD52, RARB, RASA1, RASSF1, RBFOX1, RECQL, RET, REV1, RFC1, RFC4, RGS1, RGS12, RGS7, RIGI, ROS1, RPA1, RRM1, RRM2,
RRM2B, S100A1, S100A2, SAXO1, SEMA3C, SEPSECS, SERPINA1, SERPINB2, SERPINE1, SEZ6L, SFTPA1, SFTPB, SHE, SHMT1, SKP2, SLC10A2, SLC19A1, SLC28A1, SLC28A2, SLC28A3, SLC29A1, SLC29A3, SLC2A1, SLC31A1, SLC35D2,
SLC6A3, SLCO1B1, SMAD1, SMAD2, SMAD3, SMAD4, SMAD5, SMAD6, SMAD7, SMAD9, SOD2, SPP1, SSPN, STAT3, STK11, STK39, STMN1, SULT1E1, SUMO1, SYK, TBXAS1, TDG, TERT, TFPI2, TGFB1,
TGFBR1, TGFBR2, TGM5, THSD7B, TLR1, TLR10, TLR2, TLR3, TLR4, TLR5, TLR6, TLR7, TLR8, TLR9, TMBIM1, TMEM205, TNF, TNFAIP1, TNFAIP2, TNFRSF10A, TNFRSF10B, TNFRSF1A, TNFRSF1B, TP53, TP53BP1,
TP63, TP73, TRDMT1, TRIT1, TYMS, UBE2I, UGT1A1, UGT1A7, UGT1A9, VCP, VDR, VEGFA, WDR64, WRN, XAB2, XBP1, XPA, XPC, XPO5, XRCC1, XRCC2, XRCC3, XRCC4, XRCC5, XRCC6,
XXYLT1, YAP1
